Curated Gene Ontology annotations of one organism
Evidence codes: ISS sequence or structural similarity

host cell cytoplasm (cellular component, GO:0030430)
- P/V (Non-structural protein V): located in, ISS

host cell nucleus (cellular component, GO:0042025)
- P/V: located in, ISS

GTPase activity (molecular function, GO:0003924)
- L (RNA-directed RNA polymerase L): enables, ISS

exo-alpha-sialidase activity (molecular function, GO:0004308)
- HN (Hemagglutinin-neuraminidase): enables, ISS

Organism: Human parainfluenza virus 2 (strain Toshiba)
